GOBP_REGULATION_OF_PROTEIN_CONTAINING_COMPLEX_DISASSEMBLY
Homo sapiens, MSigDB 2026.2.Hs, GO biological process

regulation of protein-containing complex disassembly

Exact source: GO:0043244

Members (116):
ASPH, JMJD4, IGF1R, TMEM39A, SH3BP1, ETF1, CARMIL2, GAS2L1, LMOD3, CAPZB, IRGM, BMERB1, TRIOBP, PIK3CA, LIMA1, VIL1, CAPZA2, CALCOCO2, CLN3, TMOD1, CLASP2, TMOD2, SPEF1, SCAF8, GSN,
TWF1, UPF1, FGF13, CARMIL1, NAV3, CFL1, WASHC2C, ADD2, GSPT1, CKAP2, PLEKHH2, PRR3, CFL2, CIB1, PHF23, EPS8, CAPZA3, SLN, HDAC6, TPX2, FLII, GAS2L2, ARHGEF2, TNF, ATG5,
LMOD2, PPP1CA, WNK1, MID1IP1, AURKB, TOM1, MAP1S, CLASP1, BNIP3, TMOD3, ADD3, RDX, ATXN7, AVIL, KIF21A, PPP1R10, STMN2, TWF2, TBC1D25, LMOD1, ACTN2, ADRB2, MAP1A, SEMA5A, NES,
TECPR1, CAPG, TAOK1, PLEK, ATG12, SHISA5, OGFOD1, SPAST, MTPN, APC2, F2RL1, MAP1B, TTBK2, SMCR8, VILL, CLEC16A, SETX, INSR, RUBCN, IRAK3, ASB2, FYCO1, CAMSAP2, SCAF4, UBQLN4,
UVRAG, KATNB1, SCIN, TMOD4, WDR1, CAPZA1, TRIM54, HDGFL3, ADD1, CRACD, SWAP70, SVIL, TRPV4, SHFL, PDXP, APC
